Organism: Homo sapiens
Source: Enrichr library DepMap WG CRISPR Screens Sanger CellLines 2019
Set type: genes whose CRISPR knockout reduces the fitness of a cancer cell line
Resource: https://depmap.org/

Genes (532):
ACACA ACTB ADAM33 ADAT3 ADH5 AGAP7P AHCY AIRIM AKTIP ALG13 AMD1 ANKHD1-EIF4EBP3 ANLN ANP32B AP1G1 AP1S2 APIP ARFRP1 ARID4B ARL4A ARPC2 ASB6 ASCC3 ATF4 ATP2B1
ATP5F1B ATP5MGL ATP5PF ATP5PO AURKAIP1 BAG4 BAK1 BARD1 BLM BLOC1S6 BNIP2 BNIP3 BRAT1 BRD7 BRD8 BRPF1 BSG BTF3 BZW1 C12orf75 CAB39 CACYBP CAD CAND1 CCAR1
CCDC12 CCDC179 CCDC38 CCDC86 CCNC CCNYL1 CD46 CDC25B CDIPT CDK2 CENPT CFAP20 CFLAR CIAO2A CIRSR CKAP2 CKS2 CLASRP CLEC12A CLEC18B CMC1 CMIP CNTNAP3B COA5 COIL
COX19 COX20 COX5A COX6B1 COX7A2 COX7C CPOX CRIPTO CSK CTPS1 CTXN1 CUL1 CYCS DAP DDX1 DDX11 DDX51 DEFB103B DENND10 DHODH DHPS DIS3 DLST DNAAF10 DNAJB6
DNAJC9 DNM1L DNMT1 DPY30 DRD5 DSCC1 DSTN E2F3 E4F1 EAF1 EAPP EEF1G EEF2KMT EGFR EIF4E2 EIF4G2 ELOF1 ELP6 EMC3 EMC7 ENO1 EP400 EPB41L5 ERCC6-PGBD3 ESCO2
ETS1 EXOC1 F8A3 FAAP24 FABP5 FAM25A FAR2 FBXO11 FDX1 FECH FEN1 FMC1-LUC7L2 FNTB FOSL1 FOXM1 FXN GABPB1 GAPDH GAR1 GART GCSH GDE1 GEMIN2 GFER GFM1
GFPT1 GLRX5 GMNN GNB1 GOT2 GPI GPSM3 GTF2H2 GTF2H4 GTF3C3 GTF3C5 H2AC20 H2AZ1 H2BC18 H2BC26 H3C15 HEATR3 HEATR6 HEPN1 HEXIM1 HIGD2A HIKESHI HK2 HNRNPF HNRNPM
HOXA9 HSCB HSD17B12 HSP90AB1 HSPD1 HUS1 HUWE1 IDH3A IDI1 IFNA21 IFNL2 IGLON5 ING3 INHBE INTS12 INTS13 INTS15 INTS5 IPO7 IPPK ISCA1 IST1 ITPK1 JDP2 JUNB
KCTD10 KDM8 KLRC2 KMT2A KPNA4 KRABD4 KRT8 KRT81 KRT86 KRTAP12-4 KRTAP19-6 KRTAP5-8 KRTAP9-6 LAGE3 LAMTOR2 LARP7 LCE2B LCE5A LENG8 LGALS9 LIN7C LLPH LSM10 LUC7L2 MAGED4
MALL MAP4K2 MAPRE1 MCPH1 MCTS1 MEAF6 MED12 MED24 MED26 MEN1 METAP1 METAP1D METAP2 MFN1 MIS18BP1 MIX23 MLST8 MMGT1 MMS19 MNAT1 MRGBP MRPL10 MRPL14 MRPL17 MRPL21
MRPL22 MRPL24 MRPL37 MRPL4 MRPL41 MRPL45 MRPL55 MRPL57 MRPS11 MRPS18A MRPS25 MRPS28 MRPS33 MRPS5 MST1 MT1B MTERF3 MTFMT MTHFD1 MTPAP MTRF1L MYBL2 MYH9 MYL12A NAA25
NAA30 NAA35 NAA38 NACA NAE1 NARS2 NBN NDE1 NDUFA11 NDUFA13 NDUFA8 NDUFAB1 NDUFAF1 NDUFAF2 NDUFB7 NFYB NHLRC2 NIT2 NOC3L NOC4L NOLC1 NOP53 NOP9 NSMCE1 NSMCE2
NSMCE3 NSMCE4A NTMT1 NUTM2F OGDH OLA1 ORC3 PA2G4 PAK2 PARL PAXBP1 PDCD5 PDS5A PDSS1 PELO PERP PFAS PFN1 PGAM1 PGK1 PIGC PIGY PIK3C3 PIN4 PINX1
PITRM1 PNISR PNKP PNMA6A POLR1E POLR1G POLR2M POLRMT POM121 POMZP3 POTED POTEG PPAN-P2RY11 PPIB PPIE PPP1CA PPP1R14B PPP4R2 PPRC1 PRAC1 PRDM10 PRDX3 PROCA1 PRP4K PRUNE1
PSMD8 PSMG1 PSMG2 PTBP1 PTMS PTPA PTTG2 PYURF RAB10 RAD51D RANBP2 RBL1 RBM10 RBM18 RBM28 RELA REV3L RFK RFPL4AL1 RFWD3 RGPD1 RGPD2 RHNO1 RICTOR RILP
RMI1 RNASEK RNF103-CHMP3 RNF123 RNF4 RNF40 RNF8 RPL10 RPL36AL RPN1 RPN2 RPS19BP1 RRAGA RSPH9 RTCB RTEL1 SART1 SCAP SCG5 SDHA SDHB SDHD SEC61B SEC63 SERHL2
SFTA2 SHC1 SHLD1 SHLD2 SHQ1 SIGLEC11 SKA3 SLC25A38 SLC25A5 SLC3A2 SLC4A7 SLC7A1 SLC7A5 SLMAP SLX4 SMS SNAP23 SOD2 SPANXN2 SPRR1B SPRR2G SRP14 SRSF6 SSX1 SSX5
ST3GAL1 STAG2 STAMBP SUB1 SUGT1 SUPT4H1 SVBP SVIP SYNCRIP TAF1D TAF2 TBL1XR1 TCERG1 TDG TDP2 TELO2 TEX35 TFAM TFDP1 TFPI THAP11 THAP12 THG1L TIMM22 TIMM29
TIMM50 TM2D1 TMEM258 TMSB15A TMX2 TNPO1 TOMM20 TOR1AIP2 TPI1 TPRKB TRA2B TRAIP TRAM1L1 TRIM37 TRIM61 TRPM7 TSEN2 TTC4 TUBG2 TVP23C TVP23C-CDRT4 UBA3 UBA5 UBA6 UBE2N
UFC1 UGP2 ULBP2 UMPS UPK3BL1 UQCRC1 UQCRC2 UQCRH UQCRQ UROD UROS USP36 USP8 VCX2 VHL VMA12 VMA21 VMA22 VPS13D VPS35 VPS50 VTI1B WAPL WBP1 WDR46
WDR55 WDR7 WDR73 WDR74 WNT6 XAGE3 XPOT XRCC2 XRCC3 YARS2 YEATS4 YIPF3 YPEL1 YY1 ZBTB12 ZFX ZMYM2 ZNF141 ZNF143 ZNF181 ZNF236 ZNF285 ZNF320 ZNF430 ZNF593
ZNF705D ZNF705G ZNF730 ZNF85 ZNF98 ZNHIT6 ZRSR2

Gene list: NUGC-3
